positive regulation of programmed cell death (GO:0043068)
Drosophila melanogaster, FlyEnrichr library GO Biological Process 2018

Set type: genes annotated to a Gene Ontology biological process

Genes (36):
- SCCRO3 (Squamous cell carcinoma-related oncogene 3)
- Pten (Phosphatase and tensin homolog)
- Den1 (Deneddylase 1)
- wts (warts)
- grim (grim)
- Lkb1 (Lkb1 kinase)
- aos (argos)
- ft (fat)
- Buffy (buffy)
- pnut (peanut)
- Dark (Death-associated APAF1-related killer)
- azot (ahuizotl)
- kibra (kibra)
- Lerp (lysosomal enzyme receptor protein)
- MED24 (Mediator complex subunit 24)
- sav (salvador)
- Mdh2 (Malate dehydrogenase 2)
- hppy (happyhour)
- Der-1 (Derlin-1)
- Mabi (Mabiki)
- Tspo (Translocator protein)
- rdx (roadkill)
- HtrA2 (HTRA2-related serine protease)
- EcR (Ecdysone receptor)
- Fmr1 (Fragile X messenger ribonucleoprotein 1)
- ex (expanded)
- Traf4 (TNF-receptor-associated factor 4)
- Mer (Merlin)
- hpo (hippo)
- Csk (C-terminal Src kinase)
- hid (head involution defective)
- Srrm1 (Serine-arginine repetitive matrix 1)
- PDCD-5 (Programmed Cell Death 5)
- CycE (Cyclin E)
- sigmar (salivary glands marred)
- Septin1 (Septin 1)
